Gene list: rasd1
Species: Homo sapiens
Database: Harmonizome dataset GeneRIF Biological Term Annotations
Description: RAS, dexamethasone-induced 1. This gene encodes a member of the Ras superfamily of small GTPases and is induced by dexamethasone. The encoded protein is an activator of G-protein signaling and acts as a direct nucleotide exchange factor for Gi-Go proteins. This protein interacts with the neuronal nitric oxide adaptor protein CAPON, and a nuclear adaptor protein FE65, which interacts with the Alzheimer's disease amyloid precursor protein. This gene may play a role in dexamethasone-induced alterations in cell morphology, growth and cell-extracellular matrix interactions. Epigenetic inactivation of this gene is closely correlated with resistance to dexamethasone in multiple myeloma cells. Alternatively spliced transcript variants encoding different isoforms have been found for this gene.[provided by RefSeq, Sep 2011] (NCBI Entrez Gene Database, 51655)
Set type: biological term
Association: gene-biological term associations from literature-supported statements describing functions of genes
Measurement: association by literature curation

Genes (3):
- NONO (non-POU domain containing octamer binding)
- NR2F6 (nuclear receptor subfamily 2 group F member 6)
- RASD1 (ras related dexamethasone induced 1)
